Organism: Homo sapiens
Source: KEA3, PhosphoSitePlus 2021 library
Content: substrates from PhosphoSitePlus

Substrates (34):
APLP2, APP, ATF2, BAZ1B, BCL2L1, BID, CDC25C, CDK4, CDKN1A, DCX, FOXO4, GORASP1, JDP2, JUN, LIMD1, MAPK8IP1, MAPKAPK5, MAPT, MARCKS, MFN2, MYC, NFATC3, NFATC4, PDX1, PSEN1,
RRN3, RXRA, SLC6A4, SREBF1, STAT3, TAB1, TOB1, TP53, YAP1

Kinase: MAPK9 (mitogen-activated protein kinase 9)
